positive regulation of GTPase activity
Danio rerio, Gene Ontology annotations

Any process that activates or increases the activity of a GTPase.

Identifier: GO:0043547
Synonyms: up regulation of GTPase activity; up-regulation of GTPase activity; upregulation of GTPase activity
Parent terms: is a regulation of GTPase activity; is a positive regulation of hydrolase activity
Child terms with annotated genes: activation of GTPase activity (2)
Aspect: biological process
Evidence codes: ISS sequence or structural similarity

Genes annotated directly (2):
- rgs8 (regulator of G protein signaling 8): involved in, ISS
- srgap2 (SLIT-ROBO Rho GTPase activating protein 2): involved in, ISS

Further genes annotated to more specific terms (2):
- tbc1d7 (TBC1 domain family, member 7)
- scrib (scribble planar cell polarity protein)
